# ETS1 (ETS proto-oncogene 1, transcription factor)

Organism: Homo sapiens
Source: ChEA3 tissue library, lung
Content: genes co-expressed with the factor in samples of this tissue

Co-expressed genes (300):
IL7R, PIK3R1, AKNA, CNOT6L, BTN3A1, CDKN1B, CYTH1, RP11-686D22.10, RTP5, HECA, ERMN, CRYBG1, KAT2B, HIPK1, MAF, SPOCK2, TLDC2, CLK1, TSPYL2, SMARCA2, MSL2, BTN3A3, RP11-1094M14.8, FOSL2, TXNIP,
TNFAIP3, NLRC5, ARHGEF1, ADCY7, KIF21B, CBX7, GPRASP1, SNRK, RAPGEF1, ITK, PPP1R16B, SKI, SPATA13, EVL, ITGAL, TMC8, APOL3, ARHGEF6, PLEKHA2, ZFP36L2, CYLD, ATXN7, KLF2, RBMS1, SLFN11,
ERG, RNF125, IKZF1, ZNF831, RP11-317B3.2, CELF2, RBL2, CD93, NLRC3, RNF38, CDC14A, FLI1, ZFP36, YTHDC1, ADGRE5, RP11-62H7.2, MGAT4A, PDE7A, STAT5B, CARMIL2, GIMAP8, PNRC2, ARID5A, IL4R, FBXL3,
EPAS1, PRDM2, MCL1, DOCK2, GIMAP6, CDH5, LRRC8C, PER1, NLRP1, RNF166, SACM1L, P2RY14, OGA, SMAD7, PIK3IP1, CTSO, TENT5C, CLIC5, UBL3, RASSF2, STK10, TBC1D2B, SUSD6, AHNAK, CXCR4,
ADARB1, RAP1A, IQSEC1, CYYR1, RORA, ITPKB, IKZF5, CCDC88B, BCL6B, ARHGAP45, JUNB, TIMP3, TNS1, SELENOP, MDFIC, SOX7, ARHGAP4, CCDC69, ZNF331, ARGLU1, N4BP1, MLLT6, HLA-E, CDK17, LRRFIP1,
STIM2, SNX1, INTS6L, ERCC5, CASS4, RASGRP1, GABARAPL1, NEK7, CD34, ADH1B, MSL3, SATB1, TACC1, S1PR1, IL18R1, ZAP70, TSC22D3, FNBP1, FAM78A, ACE, PARVG, MSN, SPARCL1, CEMIP2, EDNRB,
HEG1, PTGER4, IL10RA, SERINC1, TGFBR3, ECM2, FYN, RNF19A, ABI3BP, CD28, WDR82, ATXN1L, DDX3X, DDX6, BCL11B, PTPRB, TGFBR2, TAP2, STAT5A, BCL2L11, SCN4B, NOP53, COL6A6, LRCH1, CASP8,
PREX1, NCKAP1L, RASA2, PLCB2, KLF9, RP11-564A8.8, BRD1, RP11-488L18.4, QKI, EML3, AOC3, RASGRP2, TRANK1, PRDM1, ARHGEF7, RP11-693N9.2, BTG2, SRSF5, GPRIN3, NPNT, MMRN2, CEP120, PALM2AKAP2, TEK, PIK3R5,
KLF6, ACAP1, INPP4A, VEGFD, ARHGAP31, ITM2B, EIF4E3, ERAP1, DENND1C, WIPF1, CYBRD1, ARHGAP30, INPP5D, TPPP, ARAP2, MAP3K3, KLF13, KDR, IL18RAP, SFMBT2, GGA2, KCTD12, CALCRL, CMKLR1, SAMHD1,
EFCC1, ROBO4, HNRNPH1, RIPK1, A2M, FMNL3, RALGDS, FOXO1, SHANK3, ABHD17A, DDX17, LTBP4, TBX4, CGNL1, CCR6, CD5, RAB8B, PARP8, GNG2, ZBTB1, C1QTNF7, USP12, NDST2, RAB27A, SOCS3,
ITSN2, DOCK10, HSPA12B, RAB11FIP1, DKK2, STIMATE-MUSTN1, TMEM273, ZBTB21, PPTC7, TRIB2, BICRAL, FMO2, PCDH12, FHL5, CCR2, STING1, CXorf65, LCP1, DENND6A, RTKN2, EMB, FOXO4, EPS15, GBP5, SUN2,
PDE4A, LY75, KHNYN, PHF11, BHLHE40, PHF1, CHST11, FAS, P2RY8, ABCA8, CERKL, ADCY4, GIMAP5, KCNAB2, SLC5A4, SRSF11, JCAD, ZMAT1, PPP2R5A, ITGA4, TNXB, CIRBP, RASAL3, IRF4, MECP2
